# phytosphingosine biosynthetic process

Organism: Mus musculus
Source: Gene Ontology annotations
Aspect: biological process
Evidence codes: IBA biological aspect of ancestor; IEA electronic annotation; ISO sequence orthology; ISS sequence or structural similarity

The chemical reactions and pathways resulting in the formation of phytosphingosine, (2S,3S,4R)-2-aminooctadecane-1,3,4-triol.

Genes annotated directly (1):
- Acer3 (alkaline ceramidase 3): involved in, ISS; IBA; IEA; ISO

Identifier: GO:0071602
Synonyms: phytosphingosine anabolism; phytosphingosine biosynthesis; phytosphingosine formation; phytosphingosine synthesis
Parent terms: is a phytosphingosine metabolic process; is a polyol biosynthetic process; is a sphingoid biosynthetic process
